Structure: vibrissa (part 2 of 2)
Species: Mus musculus
Database: Alliance of Genome Resources curated wild-type expression
Identifier: EMAPA:17529
Parent terms: part of skin; part of mystacial pad
Child terms with annotated genes: vibrissa epithelium (15); vibrissa mesenchyme (15); vibrissa dermal component (64); vibrissa epidermal component (110); vibrissa bulb (10); vibrissa follicle (1191); vibrissa root sheath (34); vibrissa hair (4); vibrissa arrector pili muscle (1); vibrissa dermal papilla (10)
Aspect: anatomical structure
Further genes annotated only to more specific terms: 966

Genes expressed here, continued:
- Fermt1: (TS23, RNA in situ) PMID:21267068
- Ccdc91: (TS23, RNA in situ) PMID:21267068
- Dact2: (TS23, RNA in situ) PMID:21267068
- Mboat1: (TS23, RNA in situ) PMID:21267068
- Hprt1: (TS23, RNA in situ) PMID:21267068
- Acsl5: (TS23, RNA in situ) PMID:21267068
- Has3: (TS23, RNA in situ) PMID:21267068
- Itih5 (inter-alpha-trypsin inhibitor, heavy chain 5): (TS23, RNA in situ) PMID:21267068
- Dsp: (TS23, RNA in situ) PMID:21267068
- Lims1: (TS23, RNA in situ) PMID:21267068
- Vav3: (TS23, RNA in situ) PMID:21267068
- Egfr: (TS23, RNA in situ) PMID:21267068
- Gtf2h2: (TS23, RNA in situ) PMID:21267068
- Iqgap1: (TS23, RNA in situ) PMID:21267068
- Idi1: (TS23, RNA in situ) PMID:21267068
- Phf14: (TS23, RNA in situ) PMID:21267068
- Adgrg1: (TS23, RNA in situ) PMID:21267068
- Mtmr10: (TS23, RNA in situ) PMID:21267068
- Herc1: (TS23, RNA in situ) PMID:21267068
- Notch1: (TS21, RNA in situ) PMID:1425352; (TS23, RNA in situ) PMID:21267068; 1 more
- Cdc42ep4: (TS23, RNA in situ) PMID:21267068
- Gjb2 (gap junction protein, beta 2): (TS23, RNA in situ) PMID:21267068
- Aktip: (TS23, RNA in situ) PMID:21267068
- Meis1: (TS23, RNA in situ) PMID:21267068
- Col23a1: (TS23, RNA in situ) PMID:21267068
- Ago4: (TS22, RNA in situ) PMID:16036130
- Thbs2: (TS24, RNA in situ) PMID:8400410
- Jup: (TS23, RNA in situ) PMID:21267068
- Casz1 (castor zinc finger 1): (TS23, RNA in situ) PMID:21267068
- Cnot6l (CCR4-NOT transcription complex, subunit 6-like): (TS23, RNA in situ) PMID:21267068
- Mak16: (TS23, RNA in situ) PMID:21267068
- Notum: (TS23, RNA in situ) PMID:21267068
- Strap: (TS23, RNA in situ) PMID:21267068
- Spint2: (TS23, RNA in situ) PMID:21267068
- Zbtb7b: (TS23, RNA in situ) PMID:21267068
- Trim37: (TS22, RNA in situ) PMID:11578880
- Rab24: (TS23, RNA in situ) PMID:21267068
- Timp3: (TS23, RNA in situ) PMID:21267068
- Ets2: (TS21, RNA in situ) PMID:12128217
- 1700025G04Rik: (TS23, RNA in situ) PMID:21267068
- Klk10: (TS23, RNA in situ) PMID:21267068
- Slc35e1: (TS23, RNA in situ) PMID:21267068
- 4833439L19Rik: (TS23, RNA in situ) PMID:21267068
- Zfp536: (TS23, RNA in situ) PMID:21267068
- Ptprk: (TS23, RNA in situ) PMID:21267068
- Egr2: (TS23, RNA in situ) PMID:21267068
- Acp1: (TS23, RNA in situ) PMID:21267068
- Wnt10b: (TS20, RNA in situ) PMID:7547479
- Sparc: (TS25, RNA in situ) PMID:8119487; (TS27, RNA in situ) PMID:2440898
- Pbk: (TS23, RNA in situ) PMID:21267068
- Rrm1: (TS23, RNA in situ) PMID:21267068
- Plxna3: (TS23, RNA in situ) PMID:21267068
- Mir27b: (TS20, RNA in situ) PMID:27471470
- Grpel1: (TS23, RNA in situ) PMID:21267068
- Prmt1: (TS23, RNA in situ) PMID:21267068
- Eif2s1: (TS23, RNA in situ) PMID:21267068
- Extl1: (TS21, RNA in situ) PMID:10878610
- Pth1r: (TS23, RNA in situ) PMID:21267068
- Smc3: (TS23, RNA in situ) PMID:21267068
- Gucy1b1: (TS23, RNA in situ) PMID:21267068
- Krt6: (TS22, immunohistochemistry) PMID:9786956
- Pde3a: (TS23, RNA in situ) PMID:21267068
- Fosl2: (TS23, RNA in situ) PMID:21267068
- Pof1b: (TS24, RNA in situ) PMID:17123869
- Pald1: (TS23, RNA in situ) PMID:21267068
- Nsf: (TS23, RNA in situ) PMID:21267068
- Foxd1: (TS23, RNA in situ) PMID:21267068
- Fat3: (TS23, RNA in situ) PMID:21267068
- Rnmt: (TS23, RNA in situ) PMID:21267068
- Hoxc13: (TS23, RNA in situ) PMID:21267068
- Trip13: (TS23, RNA in situ) PMID:21267068
- Prep: (TS23, RNA in situ) PMID:21267068
- Litaf: (TS23, RNA in situ) PMID:21267068
- Mtmr7: (TS23, RNA in situ) PMID:21267068
- Rrm2 (ribonucleotide reductase M2): (TS23, RNA in situ) PMID:21267068
- Map1lc3a (microtubule-associated protein 1 light chain 3 alpha): (TS20, RNA in situ) PMID:18069693
- Ly6d: (TS23, RNA in situ) PMID:21267068
- Acot1: (TS23, RNA in situ) PMID:21267068
- Ephb6: (TS23, RNA in situ) PMID:21267068
- Hdac3: (TS21, RNA in situ) PMID:20979029
- Tpr: (TS23, RNA in situ) PMID:21267068
- Plpp3: (TS23, RNA in situ) PMID:21267068
- Tmem33: (TS23, RNA in situ) PMID:21267068
- Snrpb2: (TS23, RNA in situ) PMID:21267068
- Suclg2: (TS23, RNA in situ) PMID:21267068
- Prdm1: (TS20, RNA in situ) PMID:18039967; (TS23, RNA in situ) PMID:21267068
- H2-Oa: (TS23, RNA in situ) PMID:21267068
- Lpar3 (lysophosphatidic acid receptor 3): (TS23, RNA in situ) PMID:21267068
- Spats2l: (TS23, RNA in situ) PMID:21267068
- Srebf1: (TS23, RNA in situ) PMID:21267068
- Myh14: (TS23, RNA in situ) PMID:21267068
- Cdh2: (TS23, RNA in situ) PMID:21267068
- Sbno2: (TS23, RNA in situ) PMID:21267068
- Mn1: (TS23, RNA in situ) PMID:21267068
- Klf4: (TS20, RNA in situ) PMID:12845703; (TS21, RNA in situ) PMID:12845703; 1 more
- Tars1: (TS23, RNA in situ) PMID:21267068
- Lrp6: (TS23, RNA in situ) PMID:21267068
- Zscan26: (TS23, RNA in situ) PMID:21267068
- Magi2: (TS20, RNA in situ) PMID:14529612
- Cbfa2t2: (TS23, RNA in situ) PMID:21267068
- F11r: (TS23, RNA in situ) PMID:21267068
- Man1a (mannosidase 1, alpha): (TS23, RNA in situ) PMID:21267068
- Znrf3: (TS23, RNA in situ) PMID:21267068
- Atp6v1c1: (TS23, RNA in situ) PMID:21267068
- Irx4: (TS23, RNA in situ) PMID:21267068
- Rasl11b: (TS23, RNA in situ) PMID:21267068
- Shc4: (TS23, immunohistochemistry) PMID:21117147
- Nod1: (TS23, RNA in situ) PMID:21267068
- Cd248: (TS27, knock-in reporter) PMID:21402174
- Lifr: (TS23, RNA in situ) PMID:21267068
- Cenph: (TS23, RNA in situ) PMID:21267068
- Draxin: (TS23, RNA in situ) PMID:21267068
- Tle3: (TS24, RNA in situ) PMID:8892234
- Orai2: (TS23, RNA in situ) PMID:21267068
- A2m: (TS23, RNA in situ) PMID:21267068
- Echdc1: (TS23, RNA in situ) PMID:21267068
- Vangl2: (TS23, RNA in situ) PMID:21267068
- Lhfpl6: (TS23, RNA in situ) PMID:21267068
- Dcaf17: (TS23, RNA in situ) PMID:21267068
- Cpap: (TS23, RNA in situ) PMID:21267068
- Ntn1: (TS23, RNA in situ) PMID:10381568; (TS23, RNA in situ) PMID:21267068
- Tnk2: (TS23, RNA in situ) PMID:21267068
- Mgst3: (TS23, RNA in situ) PMID:21267068
- Pdgfc: (TS22, immunohistochemistry) PMID:11744381
- Gpx4: (TS21, RNA in situ) PMID:16458079
- Megf6: (TS23, RNA in situ) PMID:21267068
- Peli1: (TS23, RNA in situ) PMID:21267068
- Ntf3: (TS23, RNA in situ) PMID:21267068
- Mtf2 (metal response element binding transcription factor 2): (TS20, RNA in situ) PMID:17266133
- Tulp4: (TS23, RNA in situ) PMID:21267068
- Rassf9: (TS23, RNA in situ) PMID:21267068
- Bora (bora, aurora kinase A activator): (TS23, RNA in situ) PMID:21267068
- Tonsl: (TS23, RNA in situ) PMID:21267068
- Fbxl15 (F-box and leucine-rich repeat protein 15): (TS23, RNA in situ) PMID:21267068
- Tle4: (TS24, RNA in situ) PMID:8892234; (TS22, RNA in situ) PMID:8892234
- Fubp3: (TS23, RNA in situ) PMID:21267068
- Arid1a: (TS23, RNA in situ) PMID:21267068
- Pfkfb3: (TS23, RNA in situ) PMID:21267068
- Esrp2: (TS23, RNA in situ) PMID:21267068
- Tmem45b: (TS23, RNA in situ) PMID:21267068
- Apaf1: (TS22, immunohistochemistry) PMID:20349273
- Zfp385a: (TS23, RNA in situ) PMID:21267068
- Tmem254: (TS23, RNA in situ) PMID:21267068
- Wdr11: (TS23, RNA in situ) PMID:21267068
- Supt16: (TS23, RNA in situ) PMID:21267068
- S1pr2: (TS20, RNA in situ) PMID:18924241
- Pkmyt1: (TS23, RNA in situ) PMID:21267068
- Bmp2: (TS27, RNA in situ) PMID:2226202; (TS23, RNA in situ) PMID:21267068; 3 more
- Acat2: (TS23, RNA in situ) PMID:21267068
- Sdr42e1: (TS23, RNA in situ) PMID:21267068
- Flrt2: (TS20, RNA in situ) PMID:19635589; (TS21, RNA in situ) PMID:19635589; 1 more
- Gbp10: (TS23, RNA in situ) PMID:21267068
- Elmod1: (TS23, RNA in situ) PMID:21267068
- Ube2e1: (TS23, RNA in situ) PMID:21267068
- Rgl2: (TS23, RNA in situ) PMID:21267068
- Slc16a10: (TS23, RNA in situ) PMID:21267068
- Ptch2: (TS20, knock-in reporter) PMID:25448692
- Hspa4l: (TS23, RNA in situ) PMID:21267068
- Csnk1e: (TS23, RNA in situ) PMID:21267068
- Smad1: (TS25, RNA in situ) PMID:9566949; (TS21, RNA in situ) PMID:9566949
- Dnajb5: (TS23, RNA in situ) PMID:21267068
- Mafg: (TS23, RNA in situ) PMID:21267068
- Tubg2 (tubulin, gamma 2): (TS23, RNA in situ) PMID:21267068
- Trip6: (TS24, RNA in situ) PMID:10826496
- Cebpa: (TS23, RNA in situ) PMID:21267068
- Atoh1: (TS24, RNA in situ) PMID:21795538
- Ier2: (TS23, RNA in situ) PMID:21267068
- Cd9: (TS23, RNA in situ) PMID:21267068
- Nr2c1: (TS24, immunohistochemistry) PMID:26712358
- Nrip3: (TS23, RNA in situ) PMID:21267068
- Slc16a1: (TS23, RNA in situ) PMID:21267068
- Btf3: (TS23, RNA in situ) PMID:21267068
- Ptpn14: (TS23, RNA in situ) PMID:21267068
- Zfyve27: (TS23, RNA in situ) PMID:21267068
- Sprr1a: (TS23, RNA in situ) PMID:21267068
- Epb41l4a: (TS23, RNA in situ) PMID:21267068
- Gramd1a: (TS23, RNA in situ) PMID:21267068
- Ube4a: (TS23, RNA in situ) PMID:21267068
- Acvr2a: (TS21, RNA in situ) PMID:7821227
- Mafb: (TS21, RNA in situ) PMID:20436469; (TS23, RNA in situ) PMID:21267068
- Pgk1: (TS23, RNA in situ) PMID:21267068
- Pnp: (TS23, RNA in situ) PMID:21267068
- Tle2: (TS23, RNA in situ) PMID:21267068
- Ncam1 (neural cell adhesion molecule 1): (TS24, immunohistochemistry) PMID:26712358
- Paics: (TS23, RNA in situ) PMID:21267068
- Frk: (TS23, RNA in situ) PMID:21267068
- Nrxn3: (TS23, RNA in situ) PMID:21267068
- Cacybp: (TS23, RNA in situ) PMID:21267068
- Itpk1: (TS23, RNA in situ) PMID:21267068
- Cyld: (TS23, RNA in situ) PMID:21267068
- Tpd52: (TS23, RNA in situ) PMID:21267068
- Hdac2: (TS21, RNA in situ) PMID:20979029
- Ndnf (neuron-derived neurotrophic factor): (TS23, RNA in situ) PMID:21267068
- Gem: (TS23, RNA in situ) PMID:21267068
- Slc39a8: (TS23, RNA in situ) PMID:21267068
- Nectin4: (TS23, RNA in situ) PMID:21267068
- Spred2 (sprouty-related EVH1 domain containing 2): (TS20, knock-in reporter) PMID:20882678; (TS21, knock-in reporter) PMID:20882678
- Slc25a13: (TS23, RNA in situ) PMID:21267068
- Tmem86a: (TS23, RNA in situ) PMID:21267068
- Smarcd2: (TS23, RNA in situ) PMID:21267068
- Aplp2: (TS23, RNA in situ) PMID:21267068
- Boc: (TS23, RNA in situ) PMID:11891987; (TS25, RNA in situ) PMID:11891987
- Furin: (TS23, RNA in situ) PMID:21267068
- Adamts4: (TS23, RNA in situ) PMID:21267068
- Mir200b: (TS23, RNA in situ) PMID:21267068
- Dctd: (TS23, RNA in situ) PMID:21267068
- Ntn5: (TS25, RNA in situ) PMID:26858598
- Edar: (TS23, RNA in situ) PMID:11585809; (TS23, RNA in situ) PMID:21267068; 2 more
- Fgf7: (TS24, RNA in situ) PMID:8186145
- Tgfb3: (TS20, RNA in situ) PMID:1707784; (TS21, RNA in situ) PMID:2226202
- Cdkn1a: (TS22, immunohistochemistry) PMID:20349273
- Uhrf1: (TS23, RNA in situ) PMID:21267068
- Ivns1abp: (TS23, RNA in situ) PMID:21267068
- Dusp6: (TS23, RNA in situ) PMID:21267068; (TS22, RNA in situ) PMID:11960712
- Trps1: (TS21, RNA in situ) PMID:18054290; (TS22, RNA in situ) PMID:18054290; 1 more
- Rcl1: (TS23, RNA in situ) PMID:21267068
- Map1lc3b: (TS20, RNA in situ) PMID:18069693
- Krit1: (TS24, RNA in situ) PMID:12204286; (TS26, RNA in situ) PMID:12204286; 2 more
- Idh3a: (TS23, RNA in situ) PMID:21267068
- Foxn2: (TS23, RNA in situ) PMID:21267068
- Gm5648: (TS23, RNA in situ) PMID:21267068
- Kcnmb4: (TS23, RNA in situ) PMID:21267068
- Ctbp2: (TS23, RNA in situ) PMID:21267068
- Jmjd6: (TS23, RNA in situ) PMID:21267068
- Krt73: (TS23, RNA in situ) PMID:21267068
- Psmb3: (TS23, RNA in situ) PMID:21267068
- Tmcc3: (TS23, RNA in situ) PMID:21267068
- Spry4: (TS23, RNA in situ) PMID:21267068
- Mfsd2a: (TS23, RNA in situ) PMID:21267068
- Micall2 (MICAL-like 2): (TS23, RNA in situ) PMID:21267068
- Ugt1a6b: (TS23, RNA in situ) PMID:21267068
- Drosha: (TS23, RNA in situ) PMID:21267068
- Ace: (TS23, RNA in situ) PMID:21267068
- Crim1: (TS23, RNA in situ) PMID:21267068; (TS23, knock-in reporter) PMID:17106887; 1 more
- Tspyl2: (TS24, immunohistochemistry) PMID:12619135; (TS23, immunohistochemistry) PMID:12619135; 1 more
- Tbx1: (TS23, RNA in situ) PMID:11412027; (TS23, RNA in situ) PMID:21267068; 1 more
- Plbd1: (TS23, RNA in situ) PMID:21267068
- Mt2: (TS23, RNA in situ) PMID:21267068
- Tcaf2: (TS23, RNA in situ) PMID:21267068
- Slc16a6: (TS23, RNA in situ) PMID:21267068
- Capza2: (TS23, RNA in situ) PMID:21267068
- Svil: (TS23, RNA in situ) PMID:21267068
- Ciao1: (TS23, RNA in situ) PMID:21267068
- Smad5: (TS23, RNA in situ) PMID:21267068
- Ndufs1: (TS23, RNA in situ) PMID:21267068
- Slc38a2: (TS23, RNA in situ) PMID:21267068
- Actl6a: (TS23, RNA in situ) PMID:21267068
- Nid2: (TS22, RNA in situ) PMID:12243745
- Htra1: (TS23, RNA in situ) PMID:21267068
- Zfp219: (TS23, RNA in situ) PMID:21267068
- Pcdh19: (TS23, RNA in situ) PMID:16682261; (TS20, RNA in situ) PMID:16682261
- Spock1: (TS23, RNA in situ) PMID:21267068
- Cycs (cytochrome c, somatic): (TS23, RNA in situ) PMID:21267068
- Arhgap24: (TS23, RNA in situ) PMID:21267068
- Atp13a2: (TS23, RNA in situ) PMID:21267068
- Flrt3: (TS22, RNA in situ) PMID:19635589; (TS23, RNA in situ) PMID:21267068; 1 more
- Plxdc2: (TS23, RNA in situ) PMID:21267068
- Amer3: (TS23, RNA in situ) PMID:20503382
- Acvr1b: (TS23, RNA in situ) PMID:21267068
- Nfrkb: (TS23, RNA in situ) PMID:21267068
- Msmo1: (TS23, RNA in situ) PMID:21267068
- Epcam (epithelial cell adhesion molecule): (TS23, RNA in situ) PMID:21267068
- Krt19: (TS23, RNA in situ) PMID:21267068
- Neo1 (neogenin): (TS23, RNA in situ) PMID:21267068
- Pam: (TS23, RNA in situ) PMID:21267068
- Tspan11: (TS23, RNA in situ) PMID:21267068
- Mybl2: (TS23, RNA in situ) PMID:21267068
- Sox10: (TS23, RNA in situ) PMID:21267068
- Serpine2: (TS23, RNA in situ) PMID:21267068
- Tgif1: (TS23, RNA in situ) PMID:21267068
- Tbx3: (TS23, RNA in situ) PMID:21267068
- Trib1 (tribbles pseudokinase 1): (TS23, RNA in situ) PMID:21267068
- Gas6: (TS23, RNA in situ) PMID:21267068
- Shmt1: (TS23, RNA in situ) PMID:21267068
- Med14: (TS23, RNA in situ) PMID:21267068
- Ccdc66: (TS23, RNA in situ) PMID:21267068
- Slc44a1: (TS23, RNA in situ) PMID:21267068
- Cmklr1: (TS27, RNA in situ) PMID:9144535
- Anxa8: (TS23, RNA in situ) PMID:21267068
- Thoc7: (TS23, RNA in situ) PMID:21267068
- Mir24-1: (TS20, RNA in situ) PMID:27471470
- Cldn10: (TS23, RNA in situ) PMID:21267068
- Pkp1: (TS23, RNA in situ) PMID:21267068
- Dync1i2: (TS21, RNA in situ) PMID:10049579
- Lef1: (TS24, RNA in situ) PMID:7958926; (TS21, RNA in situ) PMID:14530295; 5 more
- Nbl1: (TS23, RNA in situ) PMID:21267068
- Zmiz2: (TS23, RNA in situ) PMID:21267068
- Cep68: (TS23, RNA in situ) PMID:21267068
- Idh1: (TS23, RNA in situ) PMID:21267068
- Mir291b (microRNA 291b): (TS23, RNA in situ) PMID:21267068
- Ebf3: (TS23, RNA in situ) PMID:21267068
- Mthfd1l (methylenetetrahydrofolate dehydrogenase (NADP+ dependent) 1-like): (TS20, RNA in situ) PMID:19948730; (TS23, RNA in situ) PMID:21267068; 1 more
- Ifrd1: (TS23, RNA in situ) PMID:21267068
- Ube2t: (TS23, RNA in situ) PMID:21267068
- Psme3ip1: (TS23, RNA in situ) PMID:21267068
- Smoc2: (TS22, RNA in situ) PMID:22152679
- Pwwp3a: (TS23, RNA in situ) PMID:21267068
- Arl8b: (TS23, RNA in situ) PMID:21267068
- Arl11: (TS23, RNA in situ) PMID:21267068
- Msx2: (TS24, RNA in situ) PMID:1358591; (TS23, RNA in situ) PMID:21267068
- Cep170b: (TS23, RNA in situ) PMID:21267068
- Scnn1g: (TS23, RNA in situ) PMID:21267068
- Atp6v1d: (TS23, RNA in situ) PMID:21267068
- Vgll4 (vestigial like family member 4): (TS23, RNA in situ) PMID:21267068
- Prokr2: (TS23, RNA in situ) PMID:21267068
- Nuak1: (TS23, RNA in situ) PMID:21267068
- Ubr5: (TS23, RNA in situ) PMID:21267068
- Flnb: (TS23, RNA in situ) PMID:21267068
- Rnf138: (TS23, RNA in situ) PMID:21267068
- Amer1: (TS23, RNA in situ) PMID:20503382
- Epha2: (TS23, RNA in situ) PMID:21267068
- Zfp184: (TS23, RNA in situ) PMID:21267068
- Ddah1: (TS22, RNA in situ) PMID:19757398
- Clca2: (TS23, RNA in situ) PMID:21267068
- Sgk1: (TS23, RNA in situ) PMID:21267068
- Ide: (TS23, RNA in situ) PMID:21267068
- Akr1c6: (TS23, RNA in situ) PMID:21267068
- Diaph3: (TS23, RNA in situ) PMID:21267068
- Pax3: (TS23, RNA in situ) PMID:21267068
- Myo18a: (TS23, RNA in situ) PMID:21267068
- Mir203: (TS23, RNA in situ) PMID:21267068
- Pcdh20: (TS23, RNA in situ) PMID:21267068
- Col6a1: (TS27, immunohistochemistry) PMID:8853993
- Pla2g4a: (TS23, RNA in situ) PMID:21267068
- Krt6a: (TS23, RT-PCR) PMID:11118885; (TS23, RNA in situ) PMID:21267068
- Luzp1: (TS23, RNA in situ) PMID:21267068
- Bambi: (TS23, RNA in situ) PMID:21267068
- Lyar: (TS23, RNA in situ) PMID:21267068
- Mir133b: (TS20, RNA in situ) PMID:27471470
- Rasgef1b: (TS23, RNA in situ) PMID:21267068
- Wdr47: (TS23, RNA in situ) PMID:21267068
- Immt: (TS23, RNA in situ) PMID:21267068
- Rad54l: (TS23, RNA in situ) PMID:21267068
- Unc5d: (TS23, RNA in situ) PMID:21267068
- Pdgfra: (TS22, RNA in situ) PMID:1451656
- Stxbp2: (TS23, RNA in situ) PMID:21267068
- Sat1 (spermidine/spermine N1-acetyl transferase 1): (TS23, RNA in situ) PMID:21267068
- Gpx7: (TS23, RNA in situ) PMID:21267068
- Trim62 (tripartite motif-containing 62): (TS23, RNA in situ) PMID:21267068
- Taok1: (TS23, RNA in situ) PMID:21267068
- Adamts19: (TS23, RNA in situ) PMID:21267068
- C1galt1: (TS23, RNA in situ) PMID:21267068
- Dkk2 (dickkopf WNT signaling pathway inhibitor 2): (TS20, RNA in situ) PMID:10495270
- Slc30a1: (TS23, RNA in situ) PMID:21267068
- Memo1: (TS20, RNA in situ) PMID:26746790; (TS23, knock-in reporter) PMID:26746790
- Nes: (TS24, immunohistochemistry) PMID:26712358
- Rora: (TS23, RNA in situ) PMID:21267068
- Edaradd (EDAR associated via death domain): (TS23, RNA in situ) PMID:21267068
- Brca1: (TS23, RNA in situ) PMID:21267068
- Rcc2: (TS23, RNA in situ) PMID:21267068
- Bmp4: (TS23, RNA in situ) PMID:21267068; (TS20, RNA in situ) PMID:15110048; 2 more
- Kremen2: (TS23, RNA in situ) PMID:21267068
- Loricrin: (TS22, RNA in situ) PMID:7525178
- Ilf2: (TS23, RNA in situ) PMID:21267068
- Acsl4: (TS23, RNA in situ) PMID:21267068
- Krt28 (keratin 28): (TS23, RNA in situ) PMID:21267068
- Psip1: (TS23, RNA in situ) PMID:21267068
- Barx2: (TS22, RNA in situ) PMID:15728386; (TS23, RNA in situ) PMID:21267068; 1 more
- Echdc2: (TS23, RNA in situ) PMID:21267068
- Ext1: (TS21, RNA in situ) PMID:10878610
- Tent4a: (TS23, RNA in situ) PMID:21267068
- Arg2: (TS23, RNA in situ) PMID:21267068
- Cped1: (TS23, RNA in situ) PMID:21267068
- Cfdp1: (TS24, RNA in situ) PMID:10415329
- Set: (TS26, RNA in situ) PMID:10847589
- Lrrtm3 (leucine rich repeat transmembrane neuronal 3): (TS23, RNA in situ) PMID:21267068
- Krt80: (TS23, RNA in situ) PMID:21267068
- Sptlc3 (serine palmitoyltransferase, long chain base subunit 3): (TS23, RNA in situ) PMID:21267068
- Fabp5 (fatty acid binding protein 5, epidermal): (TS23, RNA in situ) PMID:21267068
- Nckap1: (TS23, RNA in situ) PMID:21267068
- Phf6: (TS23, RNA in situ) PMID:21267068
- Ngf: (TS22, RT-PCR) PMID:11731234
- Uqcr10: (TS23, RNA in situ) PMID:21267068
- Cxcr4: (TS23, RNA in situ) PMID:21267068
- S100a14: (TS23, RNA in situ) PMID:21267068
- Map4k4: (TS23, RNA in situ) PMID:21267068
- Smarca4: (TS23, RNA in situ) PMID:21267068
- Pard6g: (TS23, RNA in situ) PMID:21267068
- Dkc1: (TS21, RNA in situ) PMID:10903840
- Ppp1r13l: (TS23, RNA in situ) PMID:21267068
- Sppl3: (TS23, RNA in situ) PMID:21267068
- Glis3: (TS23, RNA in situ) PMID:21267068
- Prkar2b: (TS23, RNA in situ) PMID:21267068
- Dach2: (TS22, RNA in situ) PMID:11287190
- Fdft1 (farnesyl diphosphate farnesyl transferase 1): (TS23, RNA in situ) PMID:21267068
- Rspo3: (TS25, RNA in situ) PMID:17035101; (TS20, RNA in situ) PMID:17035101; 2 more
- Psmc3ip: (TS23, RNA in situ) PMID:21267068
- 1810055G02Rik: (TS23, RNA in situ) PMID:21267068
- Cux2: (TS20, RNA in situ) PMID:12971989
- S100a16 (S100 calcium binding protein A16): (TS23, RNA in situ) PMID:21267068
- Pithd1: (TS23, RNA in situ) PMID:21267068
- Nr4a1: (TS23, RNA in situ) PMID:21267068
- Cops7a: (TS23, RNA in situ) PMID:21267068
- Lbx2: (TS27, RNA in situ) PMID:10473138
- Rufy2: (TS22, immunohistochemistry) PMID:11506704
- Slitrk6: (TS23, RNA in situ) PMID:21267068
- Arl5a: (TS23, RNA in situ) PMID:21267068
- Atl2: (TS23, RNA in situ) PMID:21267068
- Krt79: (TS23, RNA in situ) PMID:21267068
- Mical3: (TS23, RNA in situ) PMID:21267068
- Txnrd1: (TS23, RNA in situ) PMID:21267068
- Melk: (TS23, RNA in situ) PMID:21267068
- Mtx1: (TS23, RNA in situ) PMID:21267068
- Krt15: (TS23, RNA in situ) PMID:21267068
- Krt10: (TS23, RNA in situ) PMID:21267068; (TS21, RNA in situ) PMID:7525178; 1 more
- Gabpa: (TS22, RNA in situ) PMID:15656975
- Elf4: (TS23, RNA in situ) PMID:21267068
- Sulf2: (TS23, knock-in reporter) PMID:17116694; (TS21, knock-in reporter) PMID:17116694
- Lama3: (TS20, immunohistochemistry) PMID:8081888; (TS23, RNA in situ) PMID:21267068
- C130073F10Rik (RIKEN cDNA C130073F10 gene): (TS23, RNA in situ) PMID:21267068
- Bdh1: (TS23, RNA in situ) PMID:21267068
- Ncald (neurocalcin delta): (TS23, RNA in situ) PMID:21267068
- Mmgt1 (membrane magnesium transporter 1): (TS23, RNA in situ) PMID:21267068
- Fdps: (TS23, RNA in situ) PMID:21267068
- Ovol1 (ovo like zinc finger 1): (TS23, RNA in situ) PMID:21267068
- Enpp2: (TS28, RNA in situ) PMID:10473125; (TS20, RNA in situ) PMID:17366625; 5 more
- Smc2: (TS23, RNA in situ) PMID:21267068
- Ncoa6: (TS23, RNA in situ) PMID:21267068
- Edn1: (TS23, RNA in situ) PMID:21267068
- Amer2: (TS23, RNA in situ) PMID:20503382
- Tspan7: (TS23, RNA in situ) PMID:21267068
- Sox11: (TS20, knock-in reporter) PMID:15254231
- Dtx2: (TS23, RNA in situ) PMID:21267068
- Perp: (TS23, RNA in situ) PMID:21267068
- P3h1: (TS20, RNA in situ) PMID:19652424
- Krt16: (TS23, RNA in situ) PMID:21267068
- Mkln1: (TS22, RNA in situ) PMID:17049906
- Itga3: (TS23, RNA in situ) PMID:21267068
- Dlx2: (TS21, RNA in situ) PMID:7893603
- Lrrn1: (TS23, RNA in situ) PMID:21267068
- Acaa2: (TS23, RNA in situ) PMID:21267068
- Atp6v1g1 (ATPase, H+ transporting, lysosomal V1 subunit G1): (TS23, RNA in situ) PMID:21267068
- Pdk1: (TS23, RNA in situ) PMID:21267068
- Aimp1: (TS24, RNA in situ) PMID:10878614; (TS22, RNA in situ) PMID:10878614
- Shtn1: (TS23, RNA in situ) PMID:21267068
- Cd2ap: (TS23, RNA in situ) PMID:21267068
- Maob: (TS22, RNA in situ) PMID:12900932; (TS25, RNA in situ) PMID:12900932
- Map3k5 (mitogen-activated protein kinase kinase kinase 5): (TS23, RNA in situ) PMID:21267068
- Polr2b: (TS23, RNA in situ) PMID:21267068
- Bhlhe41 (basic helix-loop-helix family, member e41): (TS23, RNA in situ) PMID:21267068
- Asxl2: (TS23, RNA in situ) PMID:21267068
- Tes: (TS23, RNA in situ) PMID:21267068
- Hmgcr: (TS21, RNA in situ) PMID:12829805
- Gpi1: (TS20, RNA in situ) PMID:18537943
- Asf1b: (TS23, RNA in situ) PMID:21267068
- Ptpn3: (TS23, RNA in situ) PMID:21267068
- Gjb3: (TS23, RNA in situ) PMID:21267068
- Serpinb5: (TS23, RNA in situ) PMID:21267068
- Tmtc3: (TS23, RNA in situ) PMID:21267068
- Parp8: (TS23, RNA in situ) PMID:21267068
- U2af2: (TS23, RNA in situ) PMID:21267068
- Dsc2: (TS23, RNA in situ) PMID:21267068
- Itgb8: (TS23, RNA in situ) PMID:21267068
- Plcl1: (TS23, RNA in situ) PMID:21267068
- Foxj2 (forkhead box J2): (TS22, RNA in situ) PMID:11025217
- Paqr6: (TS23, RNA in situ) PMID:21267068
- Rspo4: (TS23, RNA in situ) PMID:17041604
- Adamts20: (TS22, RNA in situ) PMID:12925592
- Epha4: (TS23, immunohistochemistry) PMID:14516691; (TS25, immunohistochemistry) PMID:14516691; 1 more
- Kdm5a: (TS23, RNA in situ) PMID:21267068
- Ralgps2 (Ral GEF with PH domain and SH3 binding motif 2): (TS23, RNA in situ) PMID:21267068
- Krt7: (TS23, RNA in situ) PMID:21267068
- Tpbg: (TS23, immunohistochemistry) PMID:15977177; (TS22, immunohistochemistry) PMID:15977177
- Zfp703: (TS23, RNA in situ) PMID:21267068
- Gtf3c2 (general transcription factor IIIC, polypeptide 2, beta): (TS23, RNA in situ) PMID:21267068
- Cd44: (TS20, RNA in situ) PMID:33013468
- C1qbp: (TS23, RNA in situ) PMID:21267068
- Ptma: (TS22, RNA in situ) PMID:8866647
- Evc: (TS23, immunohistochemistry) PMID:19251731
- Gpnmb: (TS23, RNA in situ) PMID:21267068
- Lmo4: (TS23, RNA in situ) PMID:21267068
- Nxpe2: (TS23, RNA in situ) PMID:21267068
- Dnase2a: (TS23, RNA in situ) PMID:21267068
- Dkk3: (TS20, RNA in situ) PMID:10495270
- Bcl7a: (TS23, RNA in situ) PMID:21267068
- D16Ertd472e: (TS23, RNA in situ) PMID:21267068
- Dst: (TS23, RNA in situ) PMID:21267068
- Ctf2: (TS22, RNA in situ) PMID:15051883
- Chmp2a: (TS23, RNA in situ) PMID:21267068
- Hhip: (TS23, RNA in situ) PMID:21267068
- Col14a1: (TS23, RNA in situ) PMID:21267068
- Tbx18: (TS23, RNA in situ) PMID:21267068; (TS20, knock-in reporter) PMID:24016759; 1 more
- Lrp4: (TS23, RNA in situ) PMID:21267068
- Nsun2: (TS21, RNA in situ) PMID:23816522
- 9330169B04Rik: (TS23, RNA in situ) PMID:21267068
- Thbd: (TS23, RNA in situ) PMID:21267068
- Stam2 (signal transducing adaptor molecule (SH3 domain and ITAM motif) 2): (TS23, RNA in situ) PMID:21267068
- Il16: (TS23, RNA in situ) PMID:21267068
- Dkk1: (TS23, RNA in situ) PMID:21267068; (TS20, RNA in situ) PMID:10495270
- Frmd5: (TS23, RNA in situ) PMID:21267068
- Hook2: (TS23, RNA in situ) PMID:21267068
- Polr2l: (TS23, RNA in situ) PMID:21267068
- Efna1: (TS23, RNA in situ) PMID:21267068
- Riok3: (TS23, RNA in situ) PMID:21267068
- Cldn1: (TS23, RNA in situ) PMID:21267068
- Fzd1: (TS23, RNA in situ) PMID:21267068
- Gpx1: (TS21, RNA in situ) PMID:15789223
- Tom1l1: (TS23, RNA in situ) PMID:21267068
- Zfp423: (TS20, RNA in situ) PMID:15048087
- Klhl14: (TS23, RNA in situ) PMID:21267068
- Pik3r1: (TS23, RNA in situ) PMID:21267068
- Exo1: (TS23, RNA in situ) PMID:21267068
- Plekhg3: (TS23, RNA in situ) PMID:21267068
- Prpf18: (TS23, RNA in situ) PMID:21267068
- Snx5: (TS23, RNA in situ) PMID:21267068
- Myb: (TS23, RNA in situ) PMID:21267068
- Gstm5: (TS23, RNA in situ) PMID:21267068
- Itga9: (TS23, RNA in situ) PMID:21267068
- Psmd12 (proteasome (prosome, macropain) 26S subunit, non-ATPase, 12): (TS23, RNA in situ) PMID:21267068
- Dhcr24: (TS23, RNA in situ) PMID:21267068
- Add2: (TS23, RNA in situ) PMID:21267068
- Itgbl1: (TS23, RNA in situ) PMID:21267068
- Esrp1: (TS20, RNA in situ) PMID:23233200
- Snurf: (TS23, RNA in situ) PMID:21267068
- Pfkl: (TS23, RNA in situ) PMID:21267068
- Slc35g2: (TS23, RNA in situ) PMID:21267068
- Sox2: (TS23, RNA in situ) PMID:21267068
- Prim2: (TS23, RNA in situ) PMID:21267068
- Jag2: (TS24, RNA in situ) PMID:9486542; (TS23, RNA in situ) PMID:21267068
- Smdt1: (TS23, RNA in situ) PMID:21267068
- Adamts7: (TS23, RNA in situ) PMID:21267068
- Pcdh11x: (TS23, RNA in situ) PMID:21267068
- Psma3: (TS23, RNA in situ) PMID:21267068
- Elf1 (E74 like ETS transcription factor 1): (TS23, RNA in situ) PMID:21267068
- Sox9: (TS23, RNA in situ) PMID:21267068; (TS21, RNA in situ) PMID:7704017; 1 more
- Ung: (TS23, RNA in situ) PMID:21267068
- Arnt2: (TS23, RNA in situ) PMID:12502753
- Sdc4: (TS23, RNA in situ) PMID:21267068; (TS23, knock-in reporter) PMID:16989989
- Dmd: (TS20, RNA in situ) PMID:8589441; (TS23, RNA in situ) PMID:21267068; 1 more
- Eda: (TS22, RNA in situ) PMID:11023871
- Lamb1: (TS23, RNA in situ) PMID:21267068
- Igsf9: (TS23, RNA in situ) PMID:21267068
- Pitx1: (TS23, RNA in situ) PMID:21267068
- Lgr5: (TS20, RNA in situ) PMID:9920770
- Myc: (TS23, RNA in situ) PMID:21267068
- Tiam1: (TS23, RNA in situ) PMID:21267068
- Inhba: (TS23, RNA in situ) PMID:21267068; (TS21, RNA in situ) PMID:7821227
- L1cam: (TS23, RNA in situ) PMID:21267068
- Mtif2: (TS23, RNA in situ) PMID:21267068
- Krt13: (TS23, RNA in situ) PMID:21267068
- Cdca4: (TS20, RNA in situ) PMID:16546331
- Krt14: (TS22, RNA in situ) PMID:7525178; (TS23, immunohistochemistry) PMID:15977177; 1 more
- Hopx: (TS23, RNA in situ) PMID:14516659; (TS23, RNA in situ) PMID:21267068; 1 more
- Slc26a7: (TS23, RNA in situ) PMID:21267068
- Lss: (TS23, RNA in situ) PMID:21267068
- Tuft1: (TS23, RNA in situ) PMID:21267068
- Hs6st2: (TS22, RNA in situ) PMID:15499561
- F3: (TS23, RNA in situ) PMID:21267068
- Farsb: (TS23, RNA in situ) PMID:21267068
- Rab25: (TS23, RNA in situ) PMID:21267068
- Foxf1: (TS23, RNA in situ) PMID:21267068
- Rspo1: (TS23, RNA in situ) PMID:17035101; (TS25, RNA in situ) PMID:17035101
- Myo19: (TS23, RNA in situ) PMID:21267068
- Mycl: (TS23, RNA in situ) PMID:21267068
- Cyp51: (TS23, RNA in situ) PMID:21267068
- Bub1 (BUB1, mitotic checkpoint serine/threonine kinase): (TS23, RNA in situ) PMID:21267068
- Igfbp2: (TS22, RNA in situ) PMID:10926090
- Rassf6 (Ras association (RalGDS/AF-6) domain family member 6): (TS23, RNA in situ) PMID:21267068
- Emd: (TS23, RNA in situ) PMID:21267068
- Pfkp: (TS23, RNA in situ) PMID:21267068
- Agap1: (TS20, RNA in situ) PMID:12640130
- Hmgn1: (TS23, RNA in situ) PMID:21267068
- Ppl: (TS23, RNA in situ) PMID:21267068
- Klf16: (TS24, RNA in situ) PMID:11744383
- Gabpb1: (TS22, RNA in situ) PMID:15656975
- Cobll1: (TS23, RNA in situ) PMID:21267068
- Fgf10: (TS21, RNA in situ) PMID:10821755; (TS20, RNA in situ) PMID:12615071
- Eps8l2: (TS23, RNA in situ) PMID:21267068
- Grhl2: (TS23, RNA in situ) PMID:21267068
- Drg1: (TS23, RNA in situ) PMID:21267068
- Pclaf: (TS21, RNA in situ) PMID:16815099
- Plk2: (TS23, RNA in situ) PMID:21267068
- Larp1: (TS22, RNA in situ) PMID:10878606
- Acer3: (TS23, RNA in situ) PMID:21267068
- Nrarp: (TS23, RNA in situ) PMID:21267068
- Pcyox1: (TS23, RNA in situ) PMID:21267068
- Col17a1: (TS23, RNA in situ) PMID:21267068
- Mef2c: (TS23, RNA in situ) PMID:21267068
- Adam11: (TS23, RNA in situ) PMID:21267068
- Qki: (TS23, RNA in situ) PMID:21267068
- Aimp2: (TS23, RNA in situ) PMID:21267068
- Rogdi: (TS24, RNA in situ) PMID:38172607
- Irx1: (TS23, RNA in situ) PMID:21267068
- Fam81a (family with sequence similarity 81, member A): (TS23, RNA in situ) PMID:21267068
- Dgka: (TS23, RNA in situ) PMID:21267068
- Gnai2: (TS23, RNA in situ) PMID:21267068
- Sik3: (TS23, RNA in situ) PMID:21267068
- Tenm3: (TS23, RNA in situ) PMID:12915301
- Tmeff2: (TS28, knock-in reporter) PMID:22828515
